# mega-corpus-callosum syndrome with cerebellar hypoplasia and cortical malformations

Organism: Danio rerio
Source: Alliance of Genome Resources disease annotations
Evidence codes: IEA electronic annotation

A syndromic intellectual disability characterized by global developmental delay, impaired intellectual development, and characteristic brain abnormalities that has material basis in heterozygous mutation in the MAST1 gene on chromosome 19p13.13.

Associated genes (2):
- mast1a (microtubule associated serine/threonine kinase 1a): implicated via orthology, IEA based on MAST1 (Hsa), Mast1 (Mmu)
- mast1b (microtubule associated serine/threonine kinase 1b): implicated via orthology, IEA based on MAST1 (Hsa), Mast1 (Mmu)

Identifier: DOID:0111403
Synonyms: MAST1-RELATED CONDITION; MCCCHCM
Parent terms: is a autosomal dominant disease; is a syndromic intellectual disability
